# HDAC1-associated core complex cII

Organism: Homo sapiens
Source: Harmonizome dataset CORUM Protein Complexes
Set type: protein complex
Association: protein-protein complex associations from curated complexes
Measurement: association by literature curation

Genes (8):
CHD3 HDAC1 MBD2 MBD3 MTA2 RBBP4 RBBP7 RCOR1

Link: http://mips.helmholtz-muenchen.de/genre/proj/corum/complexdetails.html?id=649
